# wound healing involved in inflammatory response

Organism: Homo sapiens
Source: Gene Ontology annotations
Aspect: biological process
Evidence codes: IEA electronic annotation; IMP mutant phenotype

The series of events that restore integrity to damaged tissue that contribute to an inflammatory response.

Genes annotated directly (2):
- HMOX1 (heme oxygenase 1): involved in, IMP PMID:9884342
- TLR4 (toll like receptor 4): involved in, IEA

Further genes annotated to more specific terms (3):
- F2R (coagulation factor II thrombin receptor)
- HIF1A (hypoxia inducible factor 1 subunit alpha)
- TGFB1 (transforming growth factor beta 1)

Identifier: GO:0002246
Parent terms: is a wound healing; part of inflammatory response to wounding
Child terms with annotated genes: connective tissue replacement involved in inflammatory response wound healing (3)
